microRNA set: Slc2a6
Species: Mus musculus
Database: miEAA, miRTarBase mature

microRNAs (1):
mmu-let-7b-5p
